Organism: Homo sapiens
Source: MSigDB 2026.2.Hs, GO biological process

Members (513):
ABCA7, ABCD1, ABL1, ABRAXAS1, ACKR3, ACTB, ACTL6A, ACTL6B, ACTR2, ACTR8, ADCY8, ADCYAP1R1, AGER, AGR2, AIFM2, AJUBA, AKT1, AKT2, AKT3, ALOX5, AMFR, ANKRD1, APLF, APP, APTX,
AQP11, ARHGEF2, ARID1A, ARID1B, ARID2, ARL6IP5, ATAD3A, ATAD5, ATF6, ATF6B, ATM, ATOX1, ATP7A, ATR, ATRIP, ATXN3, ATXN3L, ATXN7, ATXN7L3, AUNIP, AXIN2, BABAM1, BABAM2, BAG6, BAK1,
BARD1, BAX, BBC3, BCAP31, BCL2, BCL2L1, BCL2L11, BCL2L12, BCL7A, BCL7B, BCL7C, BFAR, BKGD, BMP7, BOK, BRCA1, BRCA2, BRCC3, BRD4, BRD7, BRD8, C1QBP, CARD9, CAV1, CBX8,
CCAR2, CCDC117, CD36, CD44, CD74, CDK9, CDKN2A, CDKN2D, CEBPG, CERS2, CGAS, CHCHD2, CHEK1, CHORDC1, CLN3, CLU, CNTF, COPS3, COPS5, CORO2B, CREB3, CREB3L1, CREBBP, CREBRF, CRHBP,
CRY1, CSNK2A1, CUL1, CUL4A, CUL4B, CXCL12, CYREN, DAB2IP, DCAF11, DDAH1, DDB1, DDIAS, DDIT3, DDRGK1, DDX11, DDX5, DEK, DHFR, DHFRP1, DHX9, DMAP1, DNAJA1, DNAJB1, DNAJB6, DNAJB9,
DNAJC2, DNAJC7, DNMT3A, DPF1, DPF2, DPF3, DRD2, DYRK1A, DYRK3, EEF1E1, EFHD1, EGFR, EGLN1, EIF2AK2, EIF2AK3, EIF4G1, ENO1, ENY2, EP300, EP400, EPC1, EPC2, EPHA4, EPO, ERCC1,
ERCC4, ERCC6, ERCC8, ERN1, ERP29, ETAA1, EYA1, EYA2, EYA3, EYA4, FADS2, FAM168A, FANCB, FAS, FBH1, FBLN5, FBXO4, FBXW7, FCGR2B, FEM1B, FGF10, FH, FICD, FIGNL1, FIGNL2,
FIRRM, FMN2, FOXM1, FOXO1, FUS, GCH1, GRM5, GRN, GSK3B, GSTP1, H2AX, HAPSTR1, HDAC10, HDGFL2, HELB, HELQ, HERPUD1, HIC1, HMGA2, HMGB1, HSF1, HSPA1A, HSPA5, HYOU1, IER5,
IGBP1, IGFBP6, IKBKG, IL26, INAVA, ING2, ING3, ING4, INO80, INO80C, INO80D, INPP5F, INSIG1, INSIG2, KAT2A, KAT2B, KAT5, KAT7, KCNK2, KDM1A, KDM4D, KHDC3L, KIAA0319, KLHDC10, KLHL15,
KMT5A, KMT5B, KMT5C, KREMEN1, LETM1, LIG3, LPCAT3, LRRK2, MAD2L2, MAGEA3, MAGEF1, MANF, MAP2K1, MAP2K2, MAP3K20, MAPK1, MAPK3, MAPK8IP2, MAPKAP1, MAPKAPK2, MAPT, MARCHF6-DT, MARCHF7, MBTD1, MBTPS2,
MDM2, MEAF6, MGMT, MICU1, MID1, MIF, MIR132, MIR145, MIR199A1, MIR21, MIR210, MIR221, MIR222, MIR431, MIR96, MMP14, MORF4L1, MORF4L2, MRE11, MRGBP, MRNIP, MSX1, MTOR, MUC1, MYC,
NACC2, NBN, NBR1, NCK1, NCK2, NEK1, NFE2L2, NFRKB, NOD2, NOL3, NPAS2, NR1H2, NR1H3, NUDT16L1, NUPR1, OGG1, OOEP, OPA1, OPRM1, OTUB1, PAGE4, PAQR3, PARG, PARK7, PARP1,
PARP3, PARPBP, PBRM1, PCNA, PDCD10, PELI1, PHF10, PIAS4, PIGBOS1, PIK3CB, PIK3R1, PINK1, PLA2R1, PLK1, PMAIP1, PML, PNKP, PNPLA8, POLB, POLH, POLQ, POT1, PPIA, PPP1R10, PPP1R15A,
PPP1R15B, PPP4C, PPP4R2, PPP4R3A, PPP4R3B, PPP4R3C, PRKCD, PRKCG, PRKDC, PRKN, PRMT1, PSMD10, PTGS2, PTN, PTPN1, PTPRS, PTTG1IP, PUM2, PYHIN1, QARS1, RACK1, RAD50, RAD51, RAD51AP1, RAD52,
RADX, RBX1, RFWD3, RGMA, RIF1, RIOX1, RNF126, RNF168, RNF169, RNF183, RNF185, RNF8, RNFT1, RNFT2, ROCK2, RPA2, RPL26, RPS3, RTCA, RTEL1, RTN4R, RTN4RL1, RUVBL1, RUVBL2, SCARF1,
SCIMP, SELENOS, SEMA4C, SENP3, SETD2, SETD7, SETMAR, SF3B3, SF3B5, SFRP2, SGF29, SGTA, SHISA5, SHLD1, SHLD2, SHLD3, SIGMAR1, SIK2, SIRT1, SIRT6, SIRT7, SKP1, SKP2, SLC25A14, SLC25A23,
SLC38A2, SLF1, SLF2, SMARCA2, SMARCA4, SMARCB1, SMARCC1, SMARCC2, SMARCD1, SMARCD2, SMARCD3, SMARCE1, SMCHD1, SMYD2, SNAI1, SNAI2, SOX4, SPIDR, SPIRE1, SPIRE2, SPP1, SPRED1, SPRED2, SPRING1, STAT3,
STK24, STK25, STUB1, SUPT20H, SUPT3H, SUPT7L, SVIP, SYVN1, TADA1, TADA2B, TADA3, TAF10, TAF12, TAF2, TAF4, TAF5, TAF5L, TAF6, TAF6L, TAF7, TAF9, TAF9B, TAOK1, TAOK2, TAOK3,
TDP1, TELO2, TERF2, TERF2IP, TEX15, TFIP11, TFPT, TGFB2, THY1, TIGAR, TIMELESS, TMBIM6, TMEM161A, TMEM259, TMEM33, TMX1, TOP2B, TP53BP1, TPT1, TRIAP1, TRIM28, TRIM32, TRRAP, TTI1, TTI2,
TWIST1, TXNDC12, UBE2N, UBE2V1, UBE2V2, UBQLN1, UBQLN2, UBQLN4, UBXN1, UBXN2A, UCHL3, UFL1, UIMC1, USP1, USP13, USP14, USP19, USP22, USP25, USP51, VPS72, WAS, WDR48, WDR76, WFS1,
WHR1, WRAP53, XBP1, XRCC1, YBX3, YEATS4, YJU2, YY1, ZBTB7B, ZCWPW1, ZNF365, ZNF385A, ZNHIT1

Gene list: GOBP_REGULATION_OF_CELLULAR_RESPONSE_TO_STRESS
regulation of cellular response to stress
Exact source: GO:0080135
